Organism: Homo sapiens
Source: miEAA, miRTarBase mature

microRNAs (1):
- hsa-miR-335-5p

microRNA set: CDA
